Gene set: BL1327 (FOXO3)
Species: Homo sapiens
Database: Harmonizome dataset NURSA Protein Complexes
Set type: protein complex
Association: protein-protein complex associations by identification of protein in complex recovered using IP-MS
Measurement: protein complex by immuno-precipitation followed by mass spectrometry

Genes (186):
ACTA1, ACTB, ACTBL2, ACTC1, ACTG1, ACTG2, ACTL6A, ACTN3, ACTN4, ACTR2, AHNAK, ALYREF, ANXA2, ARG1, ARHGEF10L, ARPC1B, AZGP1, C1orf226, CALML3, CALML5, CAPZB, CC2D1A, CCAR2, CDSN, CENPE,
CLTC, CSTA, CTTN, CYFIP1, DARS1, DBN1, DCD, DDB1, DDX17, DDX5, DNAJC9, DSG1, DSP, EEF1A1, EEF1A2, EEF1G, EIF2S1, EME2, ENO1, ENO3, EPRS1, EXOSC2, EXOSC6, EXOSC9, FABP5,
FEN1, FKBP15, FLG2, FLNA, FLNB, FLNC, FOXO1, FOXO3, FOXO4, FUS, GAPDH, GSN, GSTP1, GTF2I, GTF3C2, H1-1, H1-3, H2AC8, H2BC10, H4C16, HNRNPC, HNRNPM, HNRNPU, HRNR, HSP90AA1,
HSP90AB1, HSPA1A, HSPA1B, HSPA1L, HSPA5, HSPA6, HSPA8, HSPA9, HSPB1, HSPD1, IGFBP3, IQGAP1, JUP, LCN1, LDHA, LGALS7, LIMA1, LMNA, MAD1L1, MATR3, MFN2, MKI67, MYH10, MYH9, MYO1C,
NAB1, NAGLU, NFIB, NOLC1, NOS1AP, NPM1, NUCLEOLIN, NUMA1, PARP1, PBRM1, PCBP1, PCBP2, PHYKPL, PJA2, PKM, PPIB, PPP1R12A, PRDX1, PRDX2, PRDX4, PTBP1, RABL3, RARS1, RFC4, RIF1,
RPL11, RPL19, RPL23A, RPL29, RPL7, RPL7A, RPL8, RPLP0, RPLP2, RPS13, RPS14, RPS18, RPS25, RPS27A, RPS3, RPS4X, RPS9, RUVBL1, RUVBL2, S100A7, S100A8, S100A9, SCRIB, SDF4, SEPTIN2,
SEPTIN9, SERPINB3, SERPINB4, SMARCC2, SNRNP200, SPTAN1, SPTBN1, STX2, TAF15, TARDBP, TCHH, TCOF1, TFEB, TMPO, TOP1, TOP2A, TOP2B, TPM2, TPM3, TRRAP, TTLL5, TUBA1B, TUBA1C, TUBA3E, TUBA4A,
TUBB, TUBB4B, TUBB6, TXN, U2AF1, VIM, XRCC6, ZMYND8, ZNF185, ZNF592, ZNF687
